Organism: Homo sapiens
Source: Enrichr library Rummagene transcription factors
Set type: gene sets mined from supplementary tables of open-access papers
Resource: https://rummagene.com/

Genes (123):
- PLAGL2 (PLAG1 like zinc finger 2)
- IRF2 (interferon regulatory factor 2)
- CBX4 (chromobox 4)
- LITAF (lipopolysaccharide induced TNF factor)
- E2F5 (E2F transcription factor 5)
- ELK3 (ETS transcription factor ELK3)
- CREB3 (cAMP responsive element binding protein 3)
- JUN (Jun proto-oncogene, AP-1 transcription factor subunit)
- ATF4 (activating transcription factor 4)
- NFKBIZ (NFKB inhibitor zeta)
- IRF7 (interferon regulatory factor 7)
- IRF6 (interferon regulatory factor 6)
- MED21 (mediator complex subunit 21)
- XBP1 (X-box binding protein 1)
- IRF1 (interferon regulatory factor 1)
- SMYD2 (SET and MYND domain containing 2)
- JARID2 (jumonji and AT-rich interaction domain containing 2)
- NFAT5 (nuclear factor of activated T cells 5)
- DAXX (death domain associated protein)
- MAFF (MAF bZIP transcription factor F)
- NMI (N-myc and STAT interactor)
- MAFK (MAF bZIP transcription factor K)
- NFIX (nuclear factor I X)
- MTF2 (metal response element binding transcription factor 2)
- STAT4 (signal transducer and activator of transcription 4)
- SOCS6 (suppressor of cytokine signaling 6)
- EGR2 (early growth response 2)
- MBNL1 (muscleblind like splicing regulator 1)
- IRF5 (interferon regulatory factor 5)
- FOS (Fos proto-oncogene, AP-1 transcription factor subunit)
- SOX4 (SRY-box transcription factor 4)
- NFKB1 (nuclear factor kappa B subunit 1)
- ARID5A (AT-rich interaction domain 5A)
- SAP30 (Sin3A associated protein 30)
- STAT5A (signal transducer and activator of transcription 5A)
- MXI1 (MAX interactor 1, dimerization protein)
- ELF1 (E74 like ETS transcription factor 1)
- LIMD1 (LIM domain containing 1)
- BHLHE40 (basic helix-loop-helix family member e40)
- RB1 (RB transcriptional corepressor 1)
- HDAC1 (histone deacetylase 1)
- TRIM25 (tripartite motif containing 25)
- RBL1 (RB transcriptional corepressor like 1)
- LMO4 (LIM domain only 4)
- NFE2L2 (NFE2 like bZIP transcription factor 2)
- ISG20 (interferon stimulated exonuclease gene 20)
- HIF1A (hypoxia inducible factor 1 subunit alpha)
- ABHD16A (abhydrolase domain containing 16A, phospholipase)
- KLF3 (KLF transcription factor 3)
- TCF4 (transcription factor 4)
- NAB2 (NGFI-A binding protein 2)
- CEBPB (CCAAT enhancer binding protein beta)
- RELB (RELB proto-oncogene, NF-kB subunit)
- KLF6 (KLF transcription factor 6)
- PUM2 (pumilio RNA binding family member 2)
- DNMT1 (DNA methyltransferase 1)
- HHEX (hematopoietically expressed homeobox)
- REL (REL proto-oncogene, NF-kB subunit)
- HOPX (HOP homeobox)
- STAT2 (signal transducer and activator of transcription 2)
- DR1 (down-regulator of transcription 1)
- CITED2 (Cbp/p300 interacting transactivator with ED-rich tail 2)
- MYBBP1A (MYB binding protein 1a)
- PHLPP1 (PH domain and leucine rich repeat protein phosphatase 1)
- RUNX1 (RUNX family transcription factor 1)
- IFRD1 (interferon related developmental regulator 1)
- ETS2 (ETS proto-oncogene 2, transcription factor)
- TGIF1 (TGFB induced factor homeobox 1)
- IRF8 (interferon regulatory factor 8)
- ID2 (inhibitor of DNA binding 2)
- HMGN3 (high mobility group nucleosomal binding domain 3)
- FOXN2 (forkhead box N2)
- NR4A1 (nuclear receptor subfamily 4 group A member 1)
- PNRC2 (proline rich nuclear receptor coactivator 2)
- TRIM21 (tripartite motif containing 21)
- RFX5 (regulatory factor X5)
- MDFIC (MyoD family inhibitor domain containing)
- BBX (BBX high mobility group box domain containing)
- PPM1B (protein phosphatase, Mg2+/Mn2+ dependent 1B)
- BATF (basic leucine zipper ATF-like transcription factor)
- EGR1 (early growth response 1)
- STAT1 (signal transducer and activator of transcription 1)
- SKIL (SKI like proto-oncogene)
- IFI35 (interferon induced protein 35)
- KLF4 (KLF transcription factor 4)
- SP100 (SP100 nuclear body protein)
- AFF1 (ALF transcription elongation factor 1)
- AHR (aryl hydrocarbon receptor)
- RELA (RELA proto-oncogene, NF-kB subunit)
- BATF2 (basic leucine zipper ATF-like transcription factor 2)
- PML (PML nuclear body scaffold)
- NFKB2 (nuclear factor kappa B subunit 2)
- SQSTM1 (sequestosome 1)
- ETV6 (ETS variant transcription factor 6)
- BCL10 (BCL10 immune signaling adaptor)
- IRF4 (interferon regulatory factor 4)
- DNMT3A (DNA methyltransferase 3 alpha)
- ATF3 (activating transcription factor 3)
- ARID1A (AT-rich interaction domain 1A)
- PA2G4 (proliferation-associated 2G4)
- TCF12 (transcription factor 12)
- ZFP36L1 (ZFP36 like 1 zinc finger CCCH-type)
- LZTFL1 (leucine zipper transcription factor like 1)
- TIMELESS (timeless circadian regulator)
- SP1 (Sp1 transcription factor)
- KLF10 (KLF transcription factor 10)
- HCLS1 (hematopoietic cell-specific Lyn substrate 1)
- SERTAD1 (SERTA domain containing 1)
- KAT2B (lysine acetyltransferase 2B)
- FUS (FUS DNA/RNA binding protein)
- HAT1 (histone acetyltransferase 1)
- TOX4 (TOX high mobility group box family member 4)
- TFEC (transcription factor EC)
- IRF9 (interferon regulatory factor 9)
- IRF3 (interferon regulatory factor 3)
- TRIM34 (tripartite motif containing 34)
- LHX2 (LIM homeobox 2)
- SPI1 (Spi-1 proto-oncogene)
- USP9X (ubiquitin specific peptidase 9 X-linked)
- BTG2 (BTG anti-proliferation factor 2)
- SUZ12 (SUZ12 polycomb repressive complex 2 subunit)
- SYK (spleen associated tyrosine kinase)
- CEBPZ (CCAAT enhancer binding protein zeta)

Gene set: PMC4994863-supp Gkw430 nar-02567-met-g-2015-File013.xlsx-LPS-Gene Name IRF6
Study: PMC4994863
